RNA polymerase I upstream activating factor complex
Arabidopsis thaliana, Gene Ontology annotations

A complex required for the transcription of rDNA by RNA polymerase I. In yeast the complex consists of Rrrn5p, Rrn9p, Rrn10p, histones H3 and H4, and Uaf30p.

Identifier: GO:0000500
Synonyms: RNA polymerase I upstream activation factor complex; UAF
Parent terms: is a RNA polymerase I transcription regulator complex
Aspect: cellular component
Evidence codes: IEA electronic annotation

Genes annotated directly (2):
- AT1G49520 (SWIB complex BAF60b domain-containing protein): part of, IEA
- AT3G19080 (SWIB complex BAF60b domain-containing protein): part of, IEA
